# ZNF366 (zinc finger protein 366)

Organism: Homo sapiens
Source: ChEA3 tissue library, lung
Content: genes co-expressed with the factor in samples of this tissue

Co-expressed genes (300):
RP11-307O1.1, RP11-289I10.2, RP11-760D2.13, OTC, ZNF157, AC008759.1, NDE1P2, RPL9P7, RP11-108N13.1, RPL9P18, TRGVB, CH17-39B16.2, ZNF736P11Y, RP11-427G18.1, GCM2, RP11-23A22.1, CNN2P11, EIF4A3P1, RP11-754I20.3, RP11-359P18.7, ATG3P1, CYCSP4, RP11-690G19.4, PHKBP1, AL133244.1,
OR51V1, BCRP8, CTD-2282P23.1, RPS24P18, RP4-655L22.4, OR8D1, TXNP2, PYDC1, OR8G3, RP13-580B18.1, DGKE, RCN1P1, TMPRSS7, RP11-339B9.1, RP11-177B4.1, B3GALT1, EIF5AP4, RP11-22C11.1, AL353662.1, RP11-1042B17.1, OR6Q1, SLC12A3, EIF3EP2, RPS7P3, AC010287.1,
FYRD1, CTB-33G10.1, RP11-60C6.6, PNLIPRP1, RPL12P6, AC136289.1, RGN, FRG2KP, NOP56P1, RIGI, AC074019.2, IL17B, MTND4P30, AC004824.1, AC004824.2, COX7A2P2, KCNN2, RPS3AP49, RPL21P122, EPS15, H3-4, TPRXL, CDH18, FAM178B, OR1AB1P,
RP11-551L14.4, AC013474.4, CDH12, LRMDA, SPDYE18, GSTO3P, TMEM108, PLEKHD1, OR2AG2, RP11-154D3.1, FRMD1, SPDYE1, CTD-2547L16.3, STARD6, CICP24, POTEM, MTCO3P39, CRK, ZNF716, TNFSF13, C20orf204, RSBN1L, WNT10A, GUSBP3, AC090154.1,
WNT9B, THPO, CCL28, BCAS2, AL365202.1, RP11-567M21.3, AL596220.1, PLA2G2D, LURAP1, AC073465.3, CPB1, KCNA7, SLCO6A1, CTD-2290C23.1, MAP1LC3C, RP11-474L23.3, CTD-2542C24.2, UNC93B5, TLR7, OTUD6A, RP11-651P23.2, SPDYE15, AIRE, NOTO, POU2F1,
SLC24A2, RP11-1016B18.1, LPAL2, RP1-182O16.1, CLLU1, MS4A6A, NLRP12, RPS27AP1, FUT1, CTD-2267D19.4, AIF1, POM121L7P, ZNF76, RP11-141C7.5, RPS10P16, TPH2, SIGLEC8, CTD-3214H19.4, RPL7AP11, CFAP107, CRACR2A, ADAM5, LEP, MTRNR2L2, RP11-12M9.3,
IL10, OPRD1, CTD-3006G17.2, RP11-73B8.1, LRP5L, RGS12, RP11-347J14.4, YWHAEP7, FGD5, AC023491.2, RP11-231P20.2, RPL27AP, XXBAC-BCX105G6.12, AC007325.1, CIROZ, NDST3, KRT18P59, C20orf144, ZNF345, MYCBPAP, BEAN1, C1orf167, PPIAP32, RASGRP3, CTD-2623N2.3,
MRLN, RP11-775L16.1, CTD-3092A11.1, SUPT20HL1, ATP1A4, PNPLA5, ZNF736P1Y, DEFB133, KLKP1, RP11-97F8.1, PPM1D, TRMT112P1, RPS3P1, RP11-585K6.2, AC080002.1, SLC13A5, DEUP1, RP11-534L20.4, BNIP3P28, CTD-2036J7.1, RP11-113K21.1, HSPE1P2, KCNE1, ELMOD3, PYGM,
AC027612.1, BRD7P2, CTD-2521M24.13, NECTIN4-AS1, OSER1, AC007387.2, XRCC6P1, ZIK1P1, ART3, PMP2, RP11-597D13.7, AC066692.3, RPL23AP17, RPL23AP61, RPL21P134, FAM106A, RP11-738O11.13, RMC1, HNRNPA1P8, RP3-499B10.3, RP5-882O7.1, GRAMD2A, CYP8B1, ZNF496, ABHD1,
REST, RPL23AP87, MYOM3, RNF41, RERG, AC073072.7, MS4A5, SMCO1, PRR5, FADS6, TERB1, MTCO2P22, RP11-488L18.4, YWHAQP5, RP11-298A10.1, EEF1GP3, CFAP96, COX4I1P2, OFD1P6Y, SLC10A1, RP11-485M7.1, RPL29P12, CCNB3P1, SLC22A24, NBEAP1,
SMURF1, SLC36A3, CLUL1, RP11-544A12.5, RP5-1174J21.1, PTCHD3P2, FLT1, IGHVII-30-43, ABC7-42404400C24.1, AC009120.8, COPS8P2, CH17-333M13.1, CD22, RPL23AP15, ARHGAP42P5, CCT6P2, IGSF6, MTATP8P2, HECW1, ZNF208, DRC8, TUBB8P6, SULT1C4, WHAMMP3, ZNF665,
DNAJC5B, RPS8P6, KCNJ14, DGKB, LAIR2, SPDYE2, RPL32P33, IGKV1D-42, CCNT1, C2orf81, IZUMO1, CASP10, PPIAP14, C2CD2, MPHOSPH9, PCDHA9, C8orf34, GOLGA2P5, ANKDD1A, PGAM1P5, RGS9, AL354828.2, ZNF707, RP11-118F2.2, RP11-744K17.8
